Transcription factor: ZBED3 (zinc finger BED-type containing 3)
Species: Homo sapiens
Database: ChEA3 tissue library, osteoblast
Content: genes co-expressed with the factor in samples of this tissue

Co-expressed genes (300):
ALDH1L2, PSAT1, TCF7L2, UBTD2, BAG2, FNBP1, WASF1, FHL1, PIEZO2, USP25, KAZN, DGKD, VPS36, SLC38A1, PIK3C2B, ZMYND11, KLHDC7B, PGAP1, IGF1R, PALM, TSTD2, ZNF10, CYYR1, TCEA1, FSTL1,
OLFML2A, ATF7, RP11-795F19.5, HGSNAT, AMZ2P1, FAM8A1, MTHFD1L, TEAD1, WASF2, MYLK4, COL14A1, HEATR5A, PCDHB15, NFE2L2, PJVK, ALCAM, RIMS3, SYBU, ECM2, TMEM168, RCBTB2, LMBRD1, GUCY1B1, ZNF664, GULP1,
FBXL7, PTPN21, DESI2, LATS2, FBXO11, ZC3H12B, PABIR1, RBMS1, AFAP1, RCAN2, PRSS35, ZNF204P, NEO1, TIMP2, ZIC4, GHR, KIAA0232, UBXN4, SIX1, LATS1, HECTD2, CCN2, PCDHB14, NKAIN2, ZNF704,
KRAS, SSPN, RAB30, TPD52L1, NCOA7, SEC63, XPOT, WASL, AFF3, OVGP1, ARL6IP5, ARHGAP23, CPE, PLEKHA1, TRMT13, AHCYL2, PARVA, KCNT2, NEK1, CYP4X1, SENP7, KMT5B, PREPL, DRD1, NPR3,
ZNF655, CTD-2623N2.3, ZSCAN21, CCNI, FHDC1, TRAM1, RIMKLB, ZNF362, WIPF2, DPY19L4, SLC38A2, ZBTB26, DOK6, LANCL1, PRDM2, MFAP5, CRTC3, AC068279.3, LAMP5, OGN, TERF1, AUTS2, IGFBP5, PAPSS1, ZNF302,
PAFAH1B1, ABLIM1, ZMAT3, PSD2, MYLIP, ZNF181, ZNF25, SLC35A1, QKI, INSYN1, FYRD1, GALNT1, SLC12A1, ZNF449, SLC44A2, RNF19A, PIWIL4, HSPG2, SESN3, ZNF705A, CHRD, FARP1, RP11-96C23.11, FOXC1, PEAK1,
RALGAPB, C6orf89, PRR5L, SKI, GTF2I, GABPA, ASNS, IL1RAP, SEPTIN11, GSTA4, ARHGAP28, C22orf23, BMS1P3, GPX8, PIGK, RANBP9, ST6GAL1, CD58, SLC1A4, CTTNBP2NL, GPR37, CCPG1, DPY19L3, LPGAT1, RGS11,
OTUD4, GLIS2, ZNF334, ACOT12, TIA1, FLRT3, APP, ZNF154, OMD, FBN1, RP11-266L9.6, GMDS, ADAMTS10, SGK2, SULF2, EYA4, KBTBD7, PCDHGB7, BTLA, LRRC8D, ROCK2, ZNF248, CAMK1D, KLF3, MASP2,
ARHGAP21, KIAA1217, ATAD1, PROSER2, IGDCC4, ARHGEF37, TSSK4, PLCL1, KDM1B, SOS1, SESTD1, RABGAP1, RP11-310H4.6, COG5, PPP3CB, NDFIP1, PKDCC, SCML2P2, KRT16, KCND3, ANK2, IGSF3, LIMA1, KRT87P, LAPTM4A,
ZNF621, SLC30A1, ARHGEF10, TMEM267, MEGF9, CGGBP1, ZDHHC14, FGF7, GMNC, ADSS2, KIF28P, DIXDC1, RDX, MMGT1, MN1, METTL4, AKT3, SLC4A4, WARS1, HS6ST1, NUB1, ZBED5, CCDC39, RAP1GDS1, MYO6,
TRAF5, DPP8, PLCE1, PRKD3, FNDC1, RP11-213G2.3, VN1R83P, MIA3, RNF103, SUN1, GPR107, TAS2R5, LEPR, METTL14, THBS3, PDCD4, NT5C2, AMACR, NEK3, RP4-816N1.8, ZKSCAN8P1, ZNF418, LEPROT, PTPRA, ZC3H7A,
PCDHB4, PTGER4, ATP5PBP5, FAN1, TGFBR1, RP11-835E18.4, EIF4G3, EXD2, SLC23A2, DUSP8, TFAMP1, TJP1, NAB1, MID1, ADCY2, CLCC1, CDC50B, ZDHHC17, IGF1, JAM3, SUSD6, OLFML1, GAP43, ATF6, ZNF260
